transsulfuration pathway of homocysteine metabolism
Homo sapiens, Rat Genome Database Pathway Ontology annotations

The transulfuration pathway is one of the two routes of homocysteine metabolism. It allows for the transfer of sulfur from methionine to cysteine. 70% of cysteine is then converted to glutathione and the remainder ends up as either taurine or pyruvate and sulfate.

Identifier: PW:0000400
Parent terms: part of homocysteine metabolic pathway
Evidence codes: EXP inferred from experiment; TAS traceable author statement

Genes annotated directly (4):
- CBS (cystathionine beta-synthase): EXP from SMPDB; TAS PMID:20162368
- CDO1 (cysteine dioxygenase type 1): TAS PMID:20162368
- CSAD (cysteine sulfinic acid decarboxylase): TAS PMID:20162368
- CTH (cystathionine gamma-lyase): EXP from SMPDB; TAS PMID:20162368
